Organism: Xenopus tropicalis
Source: Gene Ontology annotations
Aspect: cellular component
Evidence codes: IBA biological aspect of ancestor; IEA electronic annotation

Genes annotated directly (3):
- ppp4r3a: part of, IEA; IBA
- ppp4r2: part of, IEA; IBA
- ppp4r3b: part of, IEA; IBA

GO term: protein phosphatase 4 complex
A protein serine/threonine phosphatase complex formed by the catalytic subunit of protein phosphatase 4 plus one or more regulatory subunits.
Identifier: GO:0030289
Parent terms: is a protein serine/threonine phosphatase complex
